Organism: Homo sapiens
Source: Enrichr library UK Biobank GWAS v1
Set type: genes mapped to variants associated with a trait
Resource: https://www.ukbiobank.ac.uk/tag/gwas/

Genes (9):
PIGU TUBB3 ASIP MTAP SLC45A2 NCOA6 ANKRD11 FLVCR2 RALY

Set: ICD10 malignant melanoma of skin C43
